Organism: Caenorhabditis elegans
Source: Alliance of Genome Resources disease annotations
Evidence codes: IEA electronic annotation

Associated genes (6):
- C35A11.4 (Major facilitator superfamily (MFS) profile domain-containing protein): implicated via orthology, IEA based on SLC2A1 (Hsa)
- F13B12.2 (Major facilitator superfamily (MFS) profile domain-containing protein): implicated via orthology, IEA based on SLC2A1 (Hsa)
- F53H8.3 (Major facilitator superfamily (MFS) profile domain-containing protein): implicated via orthology, IEA based on SLC2A1 (Hsa)
- fdgt-1 (Facilitated glucose transporter protein 1): implicated via orthology, IEA based on SLC2A1 (Hsa)
- K08F9.1 (Major facilitator superfamily (MFS) profile domain-containing protein): implicated via orthology, IEA based on SLC2A1 (Hsa)
- R09B5.11 (Facilitated glucose transporter homolog): implicated via orthology, IEA based on SLC2A1 (Hsa)

Further genes annotated to more specific terms (1):
- Y37A1A.3 (Major facilitator superfamily (MFS) profile domain-containing protein)

Disease: glucose transporter type 1 deficiency syndrome
A glucose metabolism disease characterized by deficient glucose transport over the blood-brain barrier and reduced glucose availability in the central nervous system that has material basis in mutation in the SLC2A1 gene on chromosome 1p34.2.
Identifier: DOID:0070560
Synonyms: Glucose transport defect, blood-brain barrier; glucose transporter protein syndrome; Glucose transporter type1 (GLUT-1) deficiency; GLUT1 deficiency syndrome; GLUT1DS; PROGRESSIVE EXTRAPYRAMIDAL MOVEMENT DISORDER
Parent terms: is a autosomal genetic disease; is a syndrome; is a glucose metabolism disease
Child terms with annotated genes: glucose transporter type 1 deficiency syndrome 1 (7); dystonia 9 (6); glucose transporter type 1 deficiency syndrome 2 (6)
